# positive regulation of NIK/NF-kappaB signaling

Organism: Homo sapiens
Source: Harmonizome dataset GO Biological Process Annotations 2023
Set type: biological process
Association: gene-biological process associations from curated gene annotations
Measurement: association by literature curation

Any process that activates or increases the frequency, rate or extent of NIK/NF-kappaB signaling. (Gene Ontology, GO_1901224)

Genes (54):
- ACTN4 (actinin alpha 4)
- AGER (advanced glycosylation end-product specific receptor)
- APP (amyloid beta precursor protein)
- C1QTNF4 (C1q and TNF related 4)
- CCL19 (C-C motif chemokine ligand 19)
- CD27 (CD27 molecule)
- CD86 (CD86 molecule)
- DDX3X (DEAD-box helicase 3 X-linked)
- EGFR (epidermal growth factor receptor)
- EIF2AK2 (eukaryotic translation initiation factor 2 alpha kinase 2)
- EP300 (EP300 lysine acetyltransferase)
- IFI35 (interferon induced protein 35)
- IL12B (interleukin 12B)
- IL1B (interleukin 1 beta)
- IL23A (interleukin 23 subunit alpha)
- ILK (integrin linked kinase)
- IRAK1 (interleukin 1 receptor associated kinase 1)
- LAPTM5 (lysosomal protein transmembrane 5)
- LGALS9 (galectin 9)
- LIMS1 (LIM zinc finger domain containing 1)
- LRRC19 (leucine rich repeat containing 19)
- MMP8 (matrix metallopeptidase 8)
- MYO1C (myosin IC)
- NFAT5 (nuclear factor of activated T cells 5)
- NLRP12 (NLR family pyrin domain containing 12)
- NLRP3 (NLR family pyrin domain containing 3)
- NOD1 (nucleotide binding oligomerization domain containing 1)
- NOD2 (nucleotide binding oligomerization domain containing 2)
- NR3C2 (nuclear receptor subfamily 3 group C member 2)
- PDCD4 (programmed cell death 4)
- PHB1 (prohibitin 1)
- PHB2 (prohibitin 2)
- PTP4A3 (protein tyrosine phosphatase 4A3)
- PYCARD (PYD and CARD domain containing)
- RELA (RELA proto-oncogene, NF-kB subunit)
- RHOA (ras homolog family member A)
- RPS3 (ribosomal protein S3)
- RTKN2 (rhotekin 2)
- SASH1 (SAM and SH3 domain containing 1)
- SPHK1 (sphingosine kinase 1)
- TCIM (transcriptional and immune response regulator)
- TERF2IP (TERF2 interacting protein)
- TLR2 (toll like receptor 2)
- TLR3 (toll like receptor 3)
- TLR4 (toll like receptor 4)
- TLR7 (toll like receptor 7)
- TLR9 (toll like receptor 9)
- TNF (tumor necrosis factor)
- TNFSF14 (TNF superfamily member 14)
- TRADD (TNFRSF1A associated via death domain)
- TRAF6 (TNF receptor associated factor 6)
- TRIM44 (TRIM family member 44)
- TRIM56 (tripartite motif containing 56)
- TRIP6 (thyroid hormone receptor interactor 6)

Link: http://amigo.geneontology.org/amigo/term/GO_1901224
